Organism: Canis lupus familiaris
Source: Gene Ontology annotations
Aspect: cellular component
Evidence codes: IEA electronic annotation

Genes annotated directly (1):
- RSPH9: part of, IEA

GO term: radial spoke head
Protein complex forming portion of the radial spoke that is orthogonal to the elongated stalk and which projects towards the central pair of microtubules within the ciliary or flagellum axoneme.
Identifier: GO:0001535
Synonyms: radial spokehead
Parent terms: is a protein-containing complex; part of radial spoke
Child terms with annotated genes: radial spoke head 1 (1); radial spoke head 3 (1)
